Transcription factor: HIC2 (HIC ZBTB transcriptional repressor 2)
Species: Homo sapiens
Database: ChEA3 tissue library, all tissues
Content: genes co-expressed with the factor in samples of this tissue

Co-expressed genes (300):
PI4KAP2, CH507-9B2.2, ATP6V0A4, OR10AD1, NLRP2, ABCB10P4, PRAME, DNMT3L, NUP214, SLC12A3, IGF2BP1, NMU, FAM178B, ALDH1A2, UBAC1, DSCR4, CTCFL, SLC6A8, MYBL2, DNAJC15, NAA11, KCNH2, CDC25A, PPIL2, CEP85,
UQCRH, CT55, ADAMTS14, KIF2C, CDC45, ARID3B, SSX1, GAGE1, SAGE1, TICRR, RHOXF2, CPED1, TET1, PI4KAP1, KLRG2, DLX3, CSNK1A1P1, ATG9B, ANP32B, RANBP1, OR51B5, TCOF1, HBBP1, GAGE2E, OR51B4,
MEIOB, GTSF1, RCC2, CBS, RPL11, DSCR8, TOP3B, CRKL, SMARCC1, ORC1, UFD1, FTLP14, ALPG, KHSRP, HOXB9, PDCL3, MAGEB1, ARID3A, HIRA, FMR1NB, CDT1, SSX2, PKLR, LARGE2, HAVCR1,
MDC1, RUMY3, QPRT, TRIM28, ABCB10P3, LIN28B, XKR3, PA2G4, ADAMTSL4, PCBP1, SP6, LRP2, VARS1, KPNB1, CBX2, GS1-600G8.4, CYCSP10, PYCR1, SOD1P3, RAC3, RHAG, HNRNPD, HCFC1, KEL, RAD54L,
PLK1, RPSA, KHDRBS1, RPS7, PHF19, PIM1, RPS10, SPAG5, DNMT1, CCNA2, DGCR8, HDGFL1, UBE2L3, CIZ1, VENTXP3, SSX3, SAPCD2, CCNE1, ILF3, RCC1, VWDE, DHFR, RPL22, RPL36A, PES1P1,
RBPMS2, JARID2, PTBP1, RPL7A, NUP205, RPLP0, POM121, XAGE2, NCAPH, CDCA5, RCOR2, IGDCC3, NLRP7, ATXN2L, TENT5B, TFCP2L1, MDK, SRM, RPL14, RPS17, POM121C, FOXH1, RPL21P106, CHAF1A, HNRNPA3,
CPSF4, ZAR1L, PHF13, SMARCD1, TOMM6, POLD1, RAD51, GREB1L, TPTEP1, ZFP42, FADS1, MAGEC2, ATAD3B, HNRNPA1, SSRP1, PROSER1, MIS18A, WDR4, FBL, HK1, CHEK1, KMT5A, IGF2BP3, CHD4, RPS11,
TEAD4, FAM222B, SERBP1, SMARCA4, RUMY1, WDR5, YBX2, ZMYND8, ATP6V1B1, CLDN10, SEMA6A, RUMY4, DPPA3, HSD17B1P1, KNOP1, RPL18, DPPA3P2, XPO5, RPL9, CAD, PADI6, GSE1, IGF2BP2, NUP153, RPL36,
SRRM1, BAG6, KCNK5, YDJC, FGF4, TCF3, RPLP2, UNKL, NOB1, EXO1, KIFC1, TUBB8B, SLC29A2, ESPL1, PPRC1, AUNIP, CCDC116, SEMA4C, KHDC3L, NLRP5, TUBB8P10, GART, MRGPRX1, KDM1A, SSBP3,
SSX2B, RUMY2, ANKS6, SLC28A3, TAF4B, SNRPC, POLE, LONP1, LIN28A, FAR2P4, NARF, TTLL4, BCORL1, ZP4, TAF4, CHCHD3, ESRRB, TOMM20, ABL1, RPL23AP47, SPDYC, SMPD4, RPS20, ZNF618, SPINDOC,
SLC16A1, SOX15, PKMYT1, NLRP4, SKP2, AHCY, TUBB8, TRIM71, ZNF595, SDF2L1, RPL10A, BCOR, UBR4, RAB15, GATAD2A, RPS23, PAICS, YTHDF1, KSR1, NLRP13, MAFG, HBZ, HBG1, HBE1, SSB,
GEMIN5, CHML, ZBTB39, MAGEA3, TPX2, TACC3, GRIN2D, IGHVII-44-2, PLCD1, PRRC2A, BUB1, NLRP9, PABPN1L, POU5F1, TUBBP5, ODC1, AFDN, KHDC1L, VCX3A, SNRPA, FOXI3, CYP2S1, ZP2, NR2F6, TUBB8P7
